Disease: pyruvate decarboxylase deficiency
Species: Rattus norvegicus
Database: Alliance of Genome Resources disease annotations
Description: A carbohydrate metabolic disorder characterized by the buildup of lactic acid in the body and a variety of neurological problems and caused by a deficiency of one of the three enzymes in the pyruvate dehydrogenase complex.
Identifier: DOID:3649
Synonyms: ataxia with lactic acidosis; ataxia with lactic acidosis I; deficiency of pyruvic dehydrogenase; intermittent ataxia with abnormal pyruvate metabolism; intermittent ataxia with pyruvate dehydrogenase deficiency; intermittent ataxia with pyruvate dehydrogenase, or decarboxylase deficiency
Parent terms: is a carbohydrate metabolic disorder; is a mitochondrial metabolism disease; is a Pyruvate Metabolism, Inborn Errors; is a Metabolic Brain Diseases, Inborn; is a X-Linked Intellectual Developmental Disorders
Evidence codes: IEA electronic annotation; IMP mutant phenotype

Associated genes (11):
- Dlat (dihydrolipoamide S-acetyltransferase): implicated via orthology, IEA based on DLAT (Hsa), dlat (Dre)
- Dlat-ps1 (dihydrolipoamide S-acetyltransferase, pseudogene 1): implicated via orthology, IEA based on DLAT (Hsa), dlat (Dre)
- Lias (lipoic acid synthetase): implicated via orthology, IEA based on LIAS (Hsa)
- Pc (pyruvate carboxylase): implicated via orthology, IEA based on pyc-1 (Cel)
- Pck2 (phosphoenolpyruvate carboxykinase 2 (mitochondrial)): implicated via orthology, IEA based on PCK2 (Hsa)
- Pdha1 (pyruvate dehydrogenase E1 subunit alpha 1): implicated via orthology, IEA based on PDA1 (Sce), PDHA1 (Hsa) | implicated, IMP PMID:20685142
- Pdha1l1 (pyruvate dehydrogenase (lipoamide) alpha 1-like 1): implicated via orthology, IEA based on PDA1 (Sce), PDHA1 (Hsa)
- Pdha2 (pyruvate dehydrogenase E1 subunit alpha 2): implicated via orthology, IEA based on PDA1 (Sce)
- Pdhb (pyruvate dehydrogenase E1 subunit beta): implicated via orthology, IEA based on PDHB (Hsa)
- Pdhx (pyruvate dehydrogenase complex, component X): implicated via orthology, IEA based on PDHX (Hsa)
- Pdp1 (pyruvate dehydrogenase phosphatase catalytic subunit 1): implicated via orthology, IEA based on PDP1 (Hsa)
